# polynucleotide 3'-phosphatase activity

Organism: Canis lupus familiaris
Source: Gene Ontology annotations
Aspect: molecular function
Evidence codes: IBA biological aspect of ancestor; IEA electronic annotation

Catalysis of the reaction: a 3'end (2'-deoxyribonucleotide 3'-phosphate)-DNA + H2O = a 3'-end 2'-deoxyribonucleotide-DNA + phosphate.

Genes annotated directly (1):
- PNKP (polynucleotide kinase 3'-phosphatase): enables, IEA; IBA

Identifier: GO:0046403
Parent terms: is a phosphatase activity
